# mmu-miR-106a

Organism: Mus musculus
Source: miRecords validated targets

Validated targets (3):
- Mylip (myosin regulatory light chain interacting protein): PMID 17575136
- LOC100048439: PMID 17575136
- Arid4b (AT-rich interaction domain 4B): PMID 17575136
